Organism: Homo sapiens
Source: ChEA3 tissue library, innate immunity
Content: genes co-expressed with the factor in samples of this tissue

Co-expressed genes (300):
WNT10A, NEK8, KCTD19, CIB2, SIDT1, TTC39A, TSPAN13, RP1-302G2.5, MZB1, BSPRY, CARD11, SLC12A3, ERICH3, PLAC8, SELL, RHEX, TPH2, IRF7, SMIM5, SLC25A45, ZNF506, CLIC3, ERLN, PNOC, SCT,
SLC25A47P1, POLB, TCAF2, LINC02914, ZNF321P, UNC13C, IYD, RUBCN, LRRC36, CEACAM1, TLR7, COBLL1, RP11-586D19.1, SMPD3, BCL7A, NLRP7, DRD4, NECTIN1, NAPSB, TRIM22, ARHGAP11B, SLC28A2, PLXDC1, NGLY1, DAPK2,
ZNF774, ENAM, BCL11A, CEP126, MAP2K6, NUGGC, AC008686.1, CPLX1, FXYD2, SLA2, PTGES3L, MYO3B, AC008984.6, SLC44A4, NXNL2, ACSBG1, SPIB, RABGAP1L, CPN2, C4orf36, GRAMD1B, SLC19A4P, LILRA4, HERPUD1, OFD1,
TMIGD2, PPM1K, IFNLR1, HRNR, XKR9, TPRXL, KIF6, PLIN5, NOS1, EFCAB3, HTN3, RP11-749H20.3, MYH7B, RP11-153I24.5, ADIPOQ, KLHL33, FAM153B, SLC1A6, HYKK, CYFIP2, INO80C, KIAA2012, ITM2C, TTC16, HERC2P5,
OR7D2, HERC2P8, SMIM31, POU3F1, RP11-307A17.2, GTF2IRD2, TMEM78, GZMB, SEC61B, SP110, TCEANC, OPRD1, C2orf81, DMAC2L, FCHSD2, BCL2L15, NANOG, RAMP2, DCK, OR3A3, POTEI, AP4S1, RP11-583F2.1, CYB5R5, CYSLTR1,
SH2D3A, DLEU1, PDE4C, GPLD1, GNG7, MIA, IDH3A, ANKRD45, DENND2C, CYP17A1, RP11-566K19.5, TCF23, GGT6, ART3, CYP46A1, RP11-308D16.2, RP3-449O17.1, RECQL5, KCNJ14, IGFL4, GLIPR1L2, PKD1L2, RIPOR2, ADGRF1, AARD,
LDHAL6CP, SHISA9, CYP1A2, FUT1, ZNF383, PTPN3, STK31, TRPV3, GADL1, CLEC2D, PLD4, RAX2, CDH7, PTCRA, SLC2A11, HSD17B2, IRF8, RDH16, PHYHD1, RP1L1, TPTE2P2, RAD51D, DCPS, CYP4F3, CBFA2T3,
TRAF4, CARMIL2, SCLY, ZDHHC14, SLFN12L, ZFAT, TOX4, GOLGA2P5, BET1, ALG11, SLC9A4, SLC32A1, SH2D7, DHTKD1, ZP1, MRPS17P1, TRPM6, ZNF493, MYCBPAP, ZFP42, RHD, GTF2IP7, FAM221A, RP11-10O17.1, PZP2P,
P2RX5-TAX1BP3, TXNDC5, ZNF665, MIXL1, C5orf63, L2HGDH, ZNF716, CTD-2206N4.4, RP11-111M22.2, TPD52L1, PTCHD1, TRAPPC3L, LGSN, ZNF101, PSMD10P2, ERN1, RP5-1063M23.3, CDKL5, RNF115, MRPS31P5, SEPTIN1, SEC14L6, ADGRD2, NIBAN3, PDE11A,
KLRD1, GCNT3, MRE11, PPP1R13L, EFCAB5, SPATA6L, RBFOX3, IL18R1, PARP15, ANKRD30B, TOGARAM2, MOBP, GREB1, P2RX2, TSPAN10, LRRC26, LMOD3, SFXN2, ASIP, CTD-2521M24.4, AACS, ZNF490, LHFPL5, STK3, C6orf141,
SLC15A4, MRLN, EFCAB12, MYLK3, ZC3H11D, GPR83, IQANK1, FBXL18, SLC15A1, CCDC122, ZNF578, SLC22A25, RASEF, C4BPB, KIR3DX1, CA5B, CTD-2554C21.2, ANKS4B, CFAP69, ZNF891, ANKRD36BP2, NBPF20, HTR1D, TLR9, RASSF6,
SLC27A5, RGR, CLEC3A, ZNF829, FOXL2NB, GVQW1, MORN1, CYP4F8, ZNF519, ASPA, CATSPERG, PROM2, RPH3AL, NPFFR1, CYP2B7P, WHAMMP3, TFAP4, RPS6KA4, PRND, TMEM213, PPP5D1P, GSTO2, VRK3, VIPR2, RP11-455G16.1

Transcription factor: ZNF385C (zinc finger protein 385C)
